microRNA set: ferric iron binding (GO:0008199)
Species: Mus musculus
Database: miEAA, GO Annotations indirect mature

microRNAs (6):
mmu-miR-1896 mmu-miR-3064-5p mmu-miR-3085-3p mmu-miR-3087-3p mmu-miR-3113-5p mmu-miR-3470b
